Gene group: Glycine receptors (GLRA, GLRB)
Species: Homo sapiens
Database: HGNC gene groups
Description: The glycine receptor, or GlyR, is the receptor for the amino acid neurotransmitter glycine. GlyR is an ionotropic receptor that produces its effects through chloride current. It is one of the most widely distributed inhibitory receptors in the central nervous system and has important roles in a variety of physiological processes, especially in mediating inhibitory neurotransmission in the spinal cord and brainstem.
Identifier: HGNC group 868
Parent terms: subgroup of Ligand gated ion channels

Members (5):
GLRA2 GLRA1 GLRA4 GLRA3 GLRB
